# pneumoconiosis

Organism: Caenorhabditis elegans
Source: Alliance of Genome Resources disease annotations
Evidence codes: IEA electronic annotation

An interstitial lung disease that is caused by the inhalation of dust.

Associated genes (6):
- ctl-1 (Catalase-2): marker via orthology, IEA based on CAT (Hsa)
- ctl-3 (Catalase): marker via orthology, IEA based on CAT (Hsa)
- ctl-2 (Peroxisomal catalase 1): marker via orthology, IEA based on CAT (Hsa)
- hsp-1 (Heat shock protein hsp-1): implicated via orthology, IEA based on HSPA1B (Hsa), HSPA1L (Hsa)
- F25D1.3 (Interleukin-17): implicated via orthology, IEA based on IL17F (Hsa)
- C32B5.7 (Peptidase C1A papain C-terminal domain-containing protein): marker via orthology, IEA based on CTSS (Hsa)

Further genes annotated to more specific terms (60):
scav-1, cyp-33C12, osm-5, klp-20, scav-4, cyp-34A6, dach-1, W01A11.1, cyp-33E1, pkc-2, cyp-35B1, cyp-35D1, zmp-5, cyp-33C4, scav-5, cyp-33C7, scav-6, cyp-35C1, cyp-33E2, arx-4, cyp-33A1, cyp-33C5, cyp-34A7, cyp-33C9, argn-1,
cyp-35A4, cyp-33C1, cyp-33C2, cyp-33C11, hrpa-1, cyp-33C3, gst-10, cht-1, cyp-34A1, cyp-35B2, cyp-23A1, cyp-35A5, cyp-34A9, cyp-33C8, cyp-35A1, cyp-33C6, trt-1, scav-3, C45B11.6, cyp-33B1, zmp-6, egrh-1, cyp-35B3, cyp-34A8, cyp-35A3,
cyp-35A2, cyp-36A1, egrh-2, cyp-34A10, gst-23, rtel-1, cyp-34A5, cyp-34A2, cyp-33D1, cyp-33D3

Identifier: DOID:10316
Synonyms: pneumoconioses
Parent terms: is a interstitial lung disease; is a Lung Injury; is a Occupational Diseases
Child terms with annotated genes: asbestosis (43); silicosis (19)
